Organism: Homo sapiens
Source: Harmonizome dataset GO Molecular Function Annotations 2023
Set type: molecular function
Association: gene-molecular function associations from curated gene annotations
Measurement: association by literature curation

Genes (11):
BRPF1, KAT8, KAT6A, BRD1, ING3, JADE2, KAT7, MEAF6, BRPF3, JADE1, ING4

Gene list: histone H4K5 acetyltransferase activity
Catalysis of the reaction: acetyl-CoA + histone H4 L-lysine (position 5) = CoA + histone H4 N6-acetyl-L-lysine (position 5). (Gene Ontology, GO_0043995)
Link: http://amigo.geneontology.org/amigo/term/GO:0043995
